neurodegeneration with ataxia, dystonia, and gaze palsy, childhood-onset
Mus musculus, Alliance of Genome Resources disease annotations

A neurodegenerative disease that is characterized by onset of gait ataxia, cognitive decline, and gaze palsy in the first or second decades and that has material basis in homozygous mutation in the SQSTM1 gene on chromosome 5q35.

Identifier: DOID:0081364
Synonyms: NADGP
Parent terms: is a neurodegenerative disease
Evidence codes: IEA electronic annotation

Associated genes (1):
- Sqstm1 (sequestosome 1): implicated via orthology, IEA based on SQSTM1 (Hsa), ref(2)P (Dme)
